microRNA set: positive regulation of nuclear-transcribed mRNA catabolic process, deadenylation-dependent decay (GO:1900153)
Species: Homo sapiens
Database: miEAA, GO Annotations indirect mature

microRNAs (759):
hsa-let-7a-5p, hsa-let-7b-5p, hsa-let-7e-5p, hsa-miR-1-5p, hsa-miR-100-3p, hsa-miR-101-3p, hsa-miR-101-5p, hsa-miR-103a-2-5p, hsa-miR-103a-3p, hsa-miR-106a-5p, hsa-miR-106b-5p, hsa-miR-107, hsa-miR-10a-5p, hsa-miR-10b-3p, hsa-miR-10b-5p, hsa-miR-1182, hsa-miR-1193, hsa-miR-1197, hsa-miR-1200, hsa-miR-1206, hsa-miR-1207-5p, hsa-miR-1227-3p, hsa-miR-1229-3p, hsa-miR-1238-3p, hsa-miR-124-3p,
hsa-miR-1249-5p, hsa-miR-1252-5p, hsa-miR-1255a, hsa-miR-1255b-5p, hsa-miR-1256, hsa-miR-125a-3p, hsa-miR-125b-2-3p, hsa-miR-125b-5p, hsa-miR-126-5p, hsa-miR-1264, hsa-miR-1266-3p, hsa-miR-1271-5p, hsa-miR-1273h-5p, hsa-miR-1275, hsa-miR-1277-5p, hsa-miR-128-3p, hsa-miR-1286, hsa-miR-129-5p, hsa-miR-1295a, hsa-miR-1297, hsa-miR-1298-3p, hsa-miR-1299, hsa-miR-1301-3p, hsa-miR-1305, hsa-miR-130a-3p,
hsa-miR-130b-3p, hsa-miR-132-3p, hsa-miR-1321, hsa-miR-1343-3p, hsa-miR-1343-5p, hsa-miR-140-3p, hsa-miR-142-3p, hsa-miR-144-3p, hsa-miR-145-3p, hsa-miR-148a-3p, hsa-miR-148b-3p, hsa-miR-149-3p, hsa-miR-149-5p, hsa-miR-152-3p, hsa-miR-155-5p, hsa-miR-15a-5p, hsa-miR-15b-5p, hsa-miR-16-2-3p, hsa-miR-16-5p, hsa-miR-17-3p, hsa-miR-17-5p, hsa-miR-181a-5p, hsa-miR-181b-2-3p, hsa-miR-181b-3p, hsa-miR-181b-5p,
hsa-miR-181c-5p, hsa-miR-181d-5p, hsa-miR-182-5p, hsa-miR-1825, hsa-miR-183-5p, hsa-miR-184, hsa-miR-185-5p, hsa-miR-186-3p, hsa-miR-186-5p, hsa-miR-187-5p, hsa-miR-18a-3p, hsa-miR-18a-5p, hsa-miR-18b-5p, hsa-miR-190a-3p, hsa-miR-1910-3p, hsa-miR-1911-5p, hsa-miR-1915-5p, hsa-miR-192-5p, hsa-miR-193b-3p, hsa-miR-193b-5p, hsa-miR-195-3p, hsa-miR-195-5p, hsa-miR-196a-5p, hsa-miR-197-3p, hsa-miR-19a-3p,
hsa-miR-19b-3p, hsa-miR-200b-3p, hsa-miR-200c-3p, hsa-miR-204-3p, hsa-miR-204-5p, hsa-miR-205-5p, hsa-miR-208a-5p, hsa-miR-208b-5p, hsa-miR-20a-5p, hsa-miR-20b-5p, hsa-miR-21-5p, hsa-miR-210-3p, hsa-miR-211-5p, hsa-miR-2113, hsa-miR-2115-5p, hsa-miR-2116-5p, hsa-miR-212-3p, hsa-miR-214-3p, hsa-miR-215-5p, hsa-miR-216a-3p, hsa-miR-216b-3p, hsa-miR-218-5p, hsa-miR-219b-3p, hsa-miR-22-5p, hsa-miR-221-3p,
hsa-miR-221-5p, hsa-miR-222-3p, hsa-miR-223-5p, hsa-miR-2277-3p, hsa-miR-2355-5p, hsa-miR-23a-3p, hsa-miR-23b-3p, hsa-miR-2467-3p, hsa-miR-25-3p, hsa-miR-2682-3p, hsa-miR-26a-5p, hsa-miR-26b-5p, hsa-miR-27a-3p, hsa-miR-27b-3p, hsa-miR-299-5p, hsa-miR-29a-3p, hsa-miR-29b-1-5p, hsa-miR-301a-3p, hsa-miR-301b-3p, hsa-miR-302a-3p, hsa-miR-302a-5p, hsa-miR-302b-3p, hsa-miR-302c-3p, hsa-miR-302c-5p, hsa-miR-302d-3p,
hsa-miR-302e, hsa-miR-302f, hsa-miR-3074-5p, hsa-miR-30a-3p, hsa-miR-30a-5p, hsa-miR-30b-3p, hsa-miR-30b-5p, hsa-miR-30c-5p, hsa-miR-30d-3p, hsa-miR-30d-5p, hsa-miR-30e-3p, hsa-miR-30e-5p, hsa-miR-31-3p, hsa-miR-31-5p, hsa-miR-3119, hsa-miR-3120-3p, hsa-miR-3121-3p, hsa-miR-3123, hsa-miR-3124-3p, hsa-miR-3130-5p, hsa-miR-3133, hsa-miR-3136-3p, hsa-miR-3140-3p, hsa-miR-3144-5p, hsa-miR-3148,
hsa-miR-3150a-3p, hsa-miR-3150b-3p, hsa-miR-3151-5p, hsa-miR-3152-5p, hsa-miR-3157-5p, hsa-miR-3158-3p, hsa-miR-3160-3p, hsa-miR-3174, hsa-miR-3175, hsa-miR-3180, hsa-miR-3180-3p, hsa-miR-3182, hsa-miR-3184-5p, hsa-miR-3185, hsa-miR-3187-3p, hsa-miR-3192-5p, hsa-miR-3196, hsa-miR-3197, hsa-miR-32-5p, hsa-miR-320a-3p, hsa-miR-320b, hsa-miR-320c, hsa-miR-320d, hsa-miR-329-3p, hsa-miR-329-5p,
hsa-miR-330-3p, hsa-miR-331-5p, hsa-miR-335-3p, hsa-miR-338-5p, hsa-miR-339-5p, hsa-miR-33a-3p, hsa-miR-33a-5p, hsa-miR-33b-5p, hsa-miR-342-3p, hsa-miR-346, hsa-miR-34a-5p, hsa-miR-34c-3p, hsa-miR-34c-5p, hsa-miR-3606-3p, hsa-miR-3613-3p, hsa-miR-3614-3p, hsa-miR-3616-3p, hsa-miR-3619-3p, hsa-miR-3619-5p, hsa-miR-362-3p, hsa-miR-3620-3p, hsa-miR-3622a-5p, hsa-miR-363-3p, hsa-miR-3649, hsa-miR-3654,
hsa-miR-3658, hsa-miR-3660, hsa-miR-3661, hsa-miR-3663-5p, hsa-miR-3664-5p, hsa-miR-3666, hsa-miR-3667-3p, hsa-miR-367-3p, hsa-miR-3674, hsa-miR-3675-3p, hsa-miR-3680-3p, hsa-miR-3681-3p, hsa-miR-3684, hsa-miR-3686, hsa-miR-3688-3p, hsa-miR-3689a-3p, hsa-miR-3689b-3p, hsa-miR-3689c, hsa-miR-3690, hsa-miR-3691-3p, hsa-miR-3692-3p, hsa-miR-370-3p, hsa-miR-3714, hsa-miR-372-3p, hsa-miR-373-3p,
hsa-miR-374b-3p, hsa-miR-375-3p, hsa-miR-376a-3p, hsa-miR-376a-5p, hsa-miR-377-3p, hsa-miR-378a-5p, hsa-miR-380-3p, hsa-miR-381-5p, hsa-miR-382-3p, hsa-miR-382-5p, hsa-miR-3908, hsa-miR-3910, hsa-miR-3918, hsa-miR-3919, hsa-miR-3921, hsa-miR-3925-3p, hsa-miR-3934-5p, hsa-miR-3940-5p, hsa-miR-3941, hsa-miR-3942-5p, hsa-miR-3944-5p, hsa-miR-3960, hsa-miR-3973, hsa-miR-3977, hsa-miR-3978,
hsa-miR-412-3p, hsa-miR-421, hsa-miR-423-3p, hsa-miR-423-5p, hsa-miR-424-5p, hsa-miR-4252, hsa-miR-4256, hsa-miR-4263, hsa-miR-4269, hsa-miR-4270, hsa-miR-429, hsa-miR-4292, hsa-miR-4295, hsa-miR-4297, hsa-miR-4306, hsa-miR-4307, hsa-miR-4308, hsa-miR-4310, hsa-miR-4314, hsa-miR-4317, hsa-miR-4321, hsa-miR-4328, hsa-miR-4420, hsa-miR-4429, hsa-miR-4433a-3p,
hsa-miR-4435, hsa-miR-4436a, hsa-miR-4441, hsa-miR-4447, hsa-miR-4464, hsa-miR-4465, hsa-miR-4467, hsa-miR-4472, hsa-miR-4476, hsa-miR-4481, hsa-miR-4482-5p, hsa-miR-4486, hsa-miR-4487, hsa-miR-4493, hsa-miR-4495, hsa-miR-449a, hsa-miR-449b-5p, hsa-miR-449c-3p, hsa-miR-4504, hsa-miR-4507, hsa-miR-4509, hsa-miR-4510, hsa-miR-4511, hsa-miR-4514, hsa-miR-4519,
hsa-miR-4522, hsa-miR-4524a-3p, hsa-miR-4525, hsa-miR-4526, hsa-miR-4533, hsa-miR-4537, hsa-miR-454-3p, hsa-miR-4635, hsa-miR-4643, hsa-miR-4644, hsa-miR-4646-5p, hsa-miR-4652-3p, hsa-miR-4653-5p, hsa-miR-4659a-3p, hsa-miR-4659b-3p, hsa-miR-466, hsa-miR-4665-5p, hsa-miR-4666a-5p, hsa-miR-4666b, hsa-miR-4667-5p, hsa-miR-4668-3p, hsa-miR-4677-5p, hsa-miR-4682, hsa-miR-4684-5p, hsa-miR-4685-5p,
hsa-miR-4690-3p, hsa-miR-4691-5p, hsa-miR-4692, hsa-miR-4699-3p, hsa-miR-4700-5p, hsa-miR-4701-5p, hsa-miR-4703-5p, hsa-miR-4704-3p, hsa-miR-4705, hsa-miR-4709-3p, hsa-miR-4709-5p, hsa-miR-4714-5p, hsa-miR-4716-3p, hsa-miR-4717-3p, hsa-miR-4719, hsa-miR-4720-3p, hsa-miR-4720-5p, hsa-miR-4721, hsa-miR-4722-5p, hsa-miR-4723-5p, hsa-miR-4725-5p, hsa-miR-4728-5p, hsa-miR-4729, hsa-miR-4731-5p, hsa-miR-4737,
hsa-miR-4739, hsa-miR-4742-5p, hsa-miR-4744, hsa-miR-4745-5p, hsa-miR-4746-3p, hsa-miR-4748, hsa-miR-4753-3p, hsa-miR-4753-5p, hsa-miR-4755-3p, hsa-miR-4755-5p, hsa-miR-4756-5p, hsa-miR-4757-5p, hsa-miR-4760-5p, hsa-miR-4762-5p, hsa-miR-4763-3p, hsa-miR-4766-3p, hsa-miR-4768-5p, hsa-miR-4776-5p, hsa-miR-4778-5p, hsa-miR-4779, hsa-miR-4781-3p, hsa-miR-4781-5p, hsa-miR-4782-5p, hsa-miR-4784, hsa-miR-4785,
hsa-miR-4795-3p, hsa-miR-4799-3p, hsa-miR-4799-5p, hsa-miR-4803, hsa-miR-484, hsa-miR-485-5p, hsa-miR-486-3p, hsa-miR-491-3p, hsa-miR-495-3p, hsa-miR-495-5p, hsa-miR-497-5p, hsa-miR-498-5p, hsa-miR-5000-3p, hsa-miR-5002-5p, hsa-miR-5006-3p, hsa-miR-5008-5p, hsa-miR-500b-3p, hsa-miR-5010-3p, hsa-miR-5010-5p, hsa-miR-5011-5p, hsa-miR-502-5p, hsa-miR-504-5p, hsa-miR-5047, hsa-miR-505-3p, hsa-miR-505-5p,
hsa-miR-506-3p, hsa-miR-506-5p, hsa-miR-5089-5p, hsa-miR-5094, hsa-miR-510-3p, hsa-miR-511-5p, hsa-miR-512-3p, hsa-miR-513a-3p, hsa-miR-513a-5p, hsa-miR-513b-5p, hsa-miR-513c-3p, hsa-miR-515-5p, hsa-miR-516a-3p, hsa-miR-516b-3p, hsa-miR-516b-5p, hsa-miR-5186, hsa-miR-5187-5p, hsa-miR-5190, hsa-miR-5193, hsa-miR-519d-3p, hsa-miR-519d-5p, hsa-miR-519e-5p, hsa-miR-520a-3p, hsa-miR-520b-3p, hsa-miR-520c-3p,
hsa-miR-520d-3p, hsa-miR-520d-5p, hsa-miR-520e-3p, hsa-miR-520g-3p, hsa-miR-520h, hsa-miR-524-5p, hsa-miR-526b-3p, hsa-miR-539-5p, hsa-miR-541-3p, hsa-miR-542-5p, hsa-miR-543, hsa-miR-548a-3p, hsa-miR-548a-5p, hsa-miR-548aa, hsa-miR-548ab, hsa-miR-548ad-5p, hsa-miR-548ae-5p, hsa-miR-548ak, hsa-miR-548am-5p, hsa-miR-548an, hsa-miR-548ap-3p, hsa-miR-548ap-5p, hsa-miR-548aq-5p, hsa-miR-548ar-3p, hsa-miR-548ar-5p,
hsa-miR-548as-3p, hsa-miR-548as-5p, hsa-miR-548at-3p, hsa-miR-548at-5p, hsa-miR-548au-3p, hsa-miR-548au-5p, hsa-miR-548av-3p, hsa-miR-548av-5p, hsa-miR-548ay-3p, hsa-miR-548ay-5p, hsa-miR-548az-3p, hsa-miR-548az-5p, hsa-miR-548b-3p, hsa-miR-548b-5p, hsa-miR-548bb-5p, hsa-miR-548c-3p, hsa-miR-548c-5p, hsa-miR-548d-5p, hsa-miR-548e-3p, hsa-miR-548e-5p, hsa-miR-548f-3p, hsa-miR-548g-3p, hsa-miR-548h-5p, hsa-miR-548i, hsa-miR-548j-5p,
hsa-miR-548k, hsa-miR-548l, hsa-miR-548m, hsa-miR-548n, hsa-miR-548o-5p, hsa-miR-548p, hsa-miR-548s, hsa-miR-548t-3p, hsa-miR-548t-5p, hsa-miR-548v, hsa-miR-548w, hsa-miR-548y, hsa-miR-552-5p, hsa-miR-5579-5p, hsa-miR-558, hsa-miR-5580-3p, hsa-miR-5581-5p, hsa-miR-5582-3p, hsa-miR-5582-5p, hsa-miR-5586-5p, hsa-miR-5588-5p, hsa-miR-5589-3p, hsa-miR-5589-5p, hsa-miR-559, hsa-miR-561-3p,
hsa-miR-5685, hsa-miR-5688, hsa-miR-569, hsa-miR-5692a, hsa-miR-5692b, hsa-miR-5692c, hsa-miR-5697, hsa-miR-5698, hsa-miR-5700, hsa-miR-5706, hsa-miR-576-5p, hsa-miR-578, hsa-miR-580-3p, hsa-miR-581, hsa-miR-582-5p, hsa-miR-583, hsa-miR-586, hsa-miR-588, hsa-miR-590-5p, hsa-miR-602, hsa-miR-603, hsa-miR-605-3p, hsa-miR-605-5p, hsa-miR-6073, hsa-miR-6074,
hsa-miR-6077, hsa-miR-6083, hsa-miR-6089, hsa-miR-6124, hsa-miR-6125, hsa-miR-6126, hsa-miR-6127, hsa-miR-6129, hsa-miR-6130, hsa-miR-6131, hsa-miR-6132, hsa-miR-6133, hsa-miR-6134, hsa-miR-615-3p, hsa-miR-6165, hsa-miR-617, hsa-miR-619-5p, hsa-miR-623, hsa-miR-624-3p, hsa-miR-625-5p, hsa-miR-627-3p, hsa-miR-627-5p, hsa-miR-629-3p, hsa-miR-631, hsa-miR-641,
hsa-miR-646, hsa-miR-6499-3p, hsa-miR-6504-3p, hsa-miR-6505-3p, hsa-miR-6506-5p, hsa-miR-6507-5p, hsa-miR-6509-5p, hsa-miR-6511a-5p, hsa-miR-6511b-5p, hsa-miR-6512-3p, hsa-miR-6512-5p, hsa-miR-6515-5p, hsa-miR-652-3p, hsa-miR-654-5p, hsa-miR-656-3p, hsa-miR-658, hsa-miR-670-3p, hsa-miR-671-5p, hsa-miR-6715b-5p, hsa-miR-6719-3p, hsa-miR-6720-5p, hsa-miR-6721-5p, hsa-miR-6730-3p, hsa-miR-6731-5p, hsa-miR-6732-5p,
hsa-miR-6734-3p, hsa-miR-6742-3p, hsa-miR-6744-3p, hsa-miR-6749-3p, hsa-miR-6750-5p, hsa-miR-6751-5p, hsa-miR-6752-3p, hsa-miR-6754-3p, hsa-miR-6754-5p, hsa-miR-6755-3p, hsa-miR-6756-3p, hsa-miR-6756-5p, hsa-miR-6757-3p, hsa-miR-6758-5p, hsa-miR-676-5p, hsa-miR-6763-5p, hsa-miR-6765-5p, hsa-miR-6766-5p, hsa-miR-6768-5p, hsa-miR-6769a-5p, hsa-miR-6769b-5p, hsa-miR-6771-3p, hsa-miR-6777-3p, hsa-miR-6777-5p, hsa-miR-6778-3p,
hsa-miR-6779-5p, hsa-miR-6780a-3p, hsa-miR-6780a-5p, hsa-miR-6781-5p, hsa-miR-6783-3p, hsa-miR-6785-5p, hsa-miR-6791-3p, hsa-miR-6791-5p, hsa-miR-6792-3p, hsa-miR-6792-5p, hsa-miR-6793-3p, hsa-miR-6793-5p, hsa-miR-6794-5p, hsa-miR-6795-5p, hsa-miR-6797-5p, hsa-miR-6798-5p, hsa-miR-6803-5p, hsa-miR-6804-5p, hsa-miR-6807-5p, hsa-miR-6808-5p, hsa-miR-6809-3p, hsa-miR-6811-3p, hsa-miR-6811-5p, hsa-miR-6816-5p, hsa-miR-6817-3p,
hsa-miR-6819-3p, hsa-miR-6820-5p, hsa-miR-6822-5p, hsa-miR-6825-5p, hsa-miR-6827-5p, hsa-miR-6829-3p, hsa-miR-6830-3p, hsa-miR-6832-3p, hsa-miR-6833-3p, hsa-miR-6836-3p, hsa-miR-6836-5p, hsa-miR-6837-3p, hsa-miR-6837-5p, hsa-miR-6838-5p, hsa-miR-6841-3p, hsa-miR-6844, hsa-miR-6849-3p, hsa-miR-6852-5p, hsa-miR-6853-3p, hsa-miR-6856-3p, hsa-miR-6856-5p, hsa-miR-6863, hsa-miR-6868-3p, hsa-miR-6870-5p, hsa-miR-6871-5p,
hsa-miR-6873-3p, hsa-miR-6873-5p, hsa-miR-6875-3p, hsa-miR-6876-5p, hsa-miR-6877-3p, hsa-miR-6878-3p, hsa-miR-6878-5p, hsa-miR-6881-3p, hsa-miR-6883-5p, hsa-miR-6884-3p, hsa-miR-6884-5p, hsa-miR-6887-5p, hsa-miR-6888-5p, hsa-miR-6889-5p, hsa-miR-6893-3p, hsa-miR-6893-5p, hsa-miR-6895-5p, hsa-miR-7-1-3p, hsa-miR-7-2-3p, hsa-miR-7-5p, hsa-miR-7106-5p, hsa-miR-7109-5p, hsa-miR-7110-3p, hsa-miR-7111-3p, hsa-miR-7111-5p,
hsa-miR-7112-5p, hsa-miR-7113-3p, hsa-miR-7113-5p, hsa-miR-7152-5p, hsa-miR-7155-3p, hsa-miR-7156-3p, hsa-miR-7157-5p, hsa-miR-7159-5p, hsa-miR-7162-5p, hsa-miR-744-3p, hsa-miR-744-5p, hsa-miR-759, hsa-miR-761, hsa-miR-764, hsa-miR-765, hsa-miR-766-3p, hsa-miR-766-5p, hsa-miR-7847-3p, hsa-miR-7852-3p, hsa-miR-802, hsa-miR-8054, hsa-miR-8055, hsa-miR-8061, hsa-miR-8063, hsa-miR-8064,
hsa-miR-8070, hsa-miR-8072, hsa-miR-8073, hsa-miR-8081, hsa-miR-8085, hsa-miR-8088, hsa-miR-8089, hsa-miR-8485, hsa-miR-873-5p, hsa-miR-877-3p, hsa-miR-888-3p, hsa-miR-889-3p, hsa-miR-891b, hsa-miR-892c-5p, hsa-miR-921, hsa-miR-922, hsa-miR-92a-1-5p, hsa-miR-92a-2-5p, hsa-miR-92a-3p, hsa-miR-92b-3p, hsa-miR-92b-5p, hsa-miR-93-3p, hsa-miR-93-5p, hsa-miR-937-5p, hsa-miR-939-3p,
hsa-miR-939-5p, hsa-miR-940, hsa-miR-942-3p, hsa-miR-944, hsa-miR-95-5p, hsa-miR-9500, hsa-miR-96-5p, hsa-miR-98-5p, hsa-miR-99a-5p
